cilium disassembly
Gallus gallus, Gene Ontology annotations

A cellular process that results in the breakdown of a cilium.

Identifier: GO:0061523
Synonyms: cilium resorption
Parent terms: is a cilium organization; is a organelle disassembly
Child terms with annotated genes: axonemal microtubule depolymerization (1)
Aspect: biological process
Evidence codes: IEA electronic annotation

Genes annotated directly: involved in, IEA (4):
AURKB, CCDC66, NEDD9, RRP7A

Further genes annotated to more specific terms (1):
- KIF19 (kinesin family member 19)
